Organism: Candida parapsilosis CDC317
Source: Gene Ontology annotations
Aspect: biological process
Evidence codes: IEA electronic annotation

Genes annotated directly (1):
- AVT4 (Avt4p): acts upstream of or within, IEA

GO term: L-lysine transmembrane export from vacuole
The directed movement of L-lysine out of the vacuole, across the vacuolar membrane.
Identifier: GO:0089707
Parent terms: is a amino acid transmembrane export from vacuole; is a L-lysine transmembrane transport
